Gene set: SAS10
Organism: Saccharomyces cerevisiae
Source: YeastEnrichr library PPI Hubs BioGRID 2018
Set type: interaction partners of the named gene

Genes (65):
DBF2, NOP2, IME2, RNA1, MCK1, UTP25, SPC24, SGV1, ULP2, FAT1, UGP1, STE20, ATG1, MPT5, ERG24, ASC1, CCR4, PSK1, CLA4, TPK1, DUG2, RPC82, NUF2, PUF3, RCK1,
UTP4, SKS1, PRK1, RPA135, KSS1, JHD2, FUS3, YCK1, CRM1, SKM1, SAP185, GIN4, MPP10, RAD53, RPF2, FMP48, DHH1, CDC28, MYO1, GIS2, KSP1, HRK1, SAS10, PRP4, UTP6,
KIN82, ORC1, DSN1, NNK1, NOP58, UTP21, MLP2, YCK2, HRR25, KIN4, ESA1, PRR2, IRE1, NOC4, FAF1
